Organism: Rattus norvegicus
Source: Alliance of Genome Resources disease annotations
Evidence codes: IEA electronic annotation

Associated genes (4):
- Fgd1 (FYVE, RhoGEF and PH domain containing 1): implicated via orthology, IEA based on exc-5 (Cel)
- Fgd2 (FYVE, RhoGEF and PH domain containing 2): implicated via orthology, IEA based on exc-5 (Cel)
- Fgd3 (FYVE, RhoGEF and PH domain containing 3): implicated via orthology, IEA based on exc-5 (Cel)
- Fgd4 (FYVE, RhoGEF and PH domain containing 4): implicated via orthology, IEA based on FGD4 (Hsa), Fgd4 (Mmu), exc-5 (Cel)

Disease: Charcot-Marie-Tooth disease type 4H
A Charcot-Marie-Tooth disease type 4 that has material basis in mutations in the gene encoding frabin (FGD4).
Identifier: DOID:0110192
Synonyms: Charcot-Marie-Tooth disease, autosomal recessive, type 4H; Charcot-Marie-Tooth disease, demyelinating, autosomal recessive, type 4H; Charcot-Marie-Tooth disease, demyelinating, type 4H; Charcot-Marie-Tooth neuropathy, type 4H; CMT4H; FGD4-RELATED CONDITION
Parent terms: is a Charcot-Marie-Tooth disease type 4; is a autosomal recessive disease
